Transcription factor: SSU72 (SSU72 homolog, RNA polymerase II CTD phosphatase) (part 2 of 2)
Species: Homo sapiens
Database: TFLink, small- and large-scale evidence

Targets, continued:
MSMP, MSRA, MSRB1, MSRB3, MST1, MSTO1, MSX1, MT-CYB, MT-ND5, MT-ND6, MT2A, MTA2, MTA3, MTARC1, MTARC2, MTBP, MTCL1, MTDH, MTERF1, MTERF2, MTERF4, MTFR1L, MTFR2, MTG2, MTHFD1,
MTHFD1L, MTHFR, MTHFS, MTIF2, MTMR2, MTMR4, MTMR9, MTOR, MTR, MTREX, MTSS2, MTX1, MTX2, MUC13, MUCL1, MUL1, MUS81, MUTYH, MVB12A, MVD, MXD3, MXD4, MXI1, MXRA8, MYADM,
MYBBP1A, MYC, MYCBP2, MYCL, MYEF2, MYG1, MYH10, MYH2, MYL11, MYL12A, MYL5, MYL6, MYLIP, MYLK, MYLK3, MYNN, MYO10, MYO15B, MYO18A, MYO19, MYO1B, MYO5A, MYO5B, MYO6, MYO9A,
MYO9B, MYOM1, MYOM2, MYOZ3, MYRFL, MYRIP, MYT1L, MZB1, MZT2A, NAA16, NAA30, NAA35, NAA38, NAA40, NAA50, NAALAD2, NABP1, NACAD, NADK, NADK2, NAE1, NAF1, NAGK, NAGLU, NANOG,
NANS, NAP1L1, NAT1, NAT14, NAV2, NAV3, NAXD, NAXE, NBEA, NBEAL1, NBL1, NBPF1, NCAM1, NCAPG, NCAPG2, NCAPH, NCAPH2, NCBP2, NCBP2AS2, NCDN, NCEH1, NCK1, NCKAP1, NCKAP5L, NCKIPSD,
NCLN, NCOA1, NCOA2, NCOA7, NCOR1, NDC1, NDFIP1, NDN, NDOR1, NDRG2, NDRG3, NDST1, NDST3, NDUFA9, NDUFAF1, NDUFAF3, NDUFAF4, NDUFAF5, NDUFAF8, NDUFB3, NDUFB4, NDUFB5, NDUFB7, NDUFC1, NDUFS2,
NDUFS3, NDUFS4, NDUFS6, NDUFS7, NDUFV1, NDUFV2, NDUFV3, NECAB2, NECAB3, NECAP1, NECTIN1, NECTIN3, NEDD4L, NEDD9, NEFM, NEK1, NEK2, NEK3, NEK7, NEK9, NELFB, NELFE, NELL2, NEMF, NENF,
NEO1, NES, NET1, NEURL1B, NEURL2, NEURL3, NEUROD1, NF1, NFASC, NFAT5, NFATC4, NFE2, NFE2L1, NFE2L2, NFE2L3, NFIA, NFIB, NFIX, NFKB2, NFKBIL1, NFKBIZ, NFS1, NFX1, NFYA, NFYB,
NFYC, NGDN, NGEF, NGFR, NHLRC1, NHLRC3, NHLRC4, NHS, NHSL1, NIBAN2, NIBAN3, NICN1, NID1, NID2, NIN, NIPSNAP2, NKAIN4, NKAP, NKAPD1, NKD1, NKIRAS1, NKIRAS2, NLE1, NLGN1, NLN,
NLRP12, NLRX1, NMB, NME1, NME2, NME3, NME7, NMNAT1, NMNAT2, NMNAT3, NMRAL1, NMRK1, NMRK2, NMT1, NMUR2, NOA1, NOB1, NOC3L, NODAL, NOG, NOL10, NOL12, NOL4, NOL9, NOLC1,
NOP10, NOP14, NOP2, NOP53, NOS1AP, NOSIP, NOTCH1, NOX3, NOX4, NOX5, NOXA1, NOXO1, NPAS4, NPAT, NPC1, NPC2, NPDC1, NPHP3, NPHS1, NPL, NPLOC4, NPM1, NPR1, NPR2, NPRL2,
NPRL3, NPW, NPY1R, NQO1, NR1D1, NR1H2, NR1H3, NR1I3, NR2C1, NR2C2AP, NR2E1, NR2F1, NR4A1, NR6A1, NRARP, NRBF2, NRBP1, NRDC, NRDE2, NREP, NRF1, NRG1, NRG2, NRL, NRM,
NRP2, NRROS, NRSN2, NRXN1, NRXN2, NRXN3, NSA2, NSD3, NSFL1C, NSG2, NSL1, NSMCE2, NSMCE3, NSMCE4A, NSMF, NSUN3, NSUN4, NT5C, NT5C3A, NT5C3B, NT5E, NTAN1, NTF3, NTHL1, NTMT1,
NTN4, NTRK2, NTS, NUAK1, NUAK2, NUB1, NUBP1, NUBPL, NUCB1, NUCKS1, NUDCD2, NUDT1, NUDT13, NUDT14, NUDT17, NUDT21, NUDT22, NUDT6, NUF2, NUFIP1, NUMA1, NUMB, NUMBL, NUP107, NUP188,
NUP205, NUP42, NUP43, NUP54, NUP88, NUP93, NUP98, NUSAP1, NUTF2, NUTM1, NVL, NXN, NXPE3, NXT1, NYAP1, OARD1, OAZ3, OBSCN, OCA2, OCC1, OCIAD1, OCIAD2, ODAD2, ODAD4, ODC1,
ODF2L, OGA, OGFOD1, OGFOD2, OGFR, OGFRL1, OIP5, OLA1, OLFM1, OLFM2, OLIG1, OLIG3, OMA1, OPA3, OPCML, OPHN1, OPLAH, OPN5, OR13A1, OR51I2, ORAI1, ORC1, ORC2, ORC3, ORC4,
ORC5, ORC6, ORMDL1, ORMDL2, OSBP2, OSBPL10, OSBPL1A, OSBPL8, OSBPL9, OSER1, OSGEP, OSGEPL1, OSGIN1, OSGIN2, OSMR, OSTF1, OSTM1, OTUB1, OTUD5, OTX2, OVOL2, OXSR1, OXTR, P2RX1, P2RX2,
P2RX5, P2RY6, P3H2, P3H4, P4HTM, PAAT, PABIR3, PABPC1, PABPC4, PABPC4L, PABPN1, PACRG, PACRGL, PACS1, PACS2, PACSIN3, PADI2, PAF1, PAFAH1B3, PAFAH2, PAG1, PAGR1, PAH, PAIP1, PAIP2,
PAK3, PAK5, PALD1, PALS2, PAM, PAMR1, PAN2, PAN3, PANK3, PANK4, PANX1, PAPPA, PAPSS2, PAQR3, PARD3, PARD3B, PARK7, PARL, PARN, PARP1, PARP11, PARP16, PARP2, PARP3, PARP4,
PARP8, PARP9, PATJ, PATL1, PATL2, PATZ1, PAX2, PAXBP1, PAXX, PBDC1, PBX1, PBXIP1, PC, PCBD2, PCBP2, PCBP3, PCBP4, PCCA, PCDH15, PCDH7, PCDHA12, PCDHA4, PCDHB14, PCDHGA10, PCDHGB6,
PCED1B, PCF11, PCGF2, PCID2, PCIF1, PCK2, PCLAF, PCMT1, PCMTD2, PCNA, PCNP, PCNX1, PCNX2, PCOLCE, PCP4L1, PCSK1, PCSK4, PCSK5, PCSK7, PCYOX1, PCYT1A, PCYT1B, PDAP1, PDCD10, PDCD2,
PDCD2L, PDCL, PDE12, PDE2A, PDE4A, PDE4D, PDE5A, PDE6D, PDE7A, PDE8A, PDGFRA, PDHX, PDIA4, PDIA5, PDIA6, PDIK1L, PDLIM1, PDLIM7, PDRG1, PDSS1, PDXDC1, PDZD2, PDZD7, PEA15, PEAK1,
PEBP4, PECR, PEDS1, PEDS1-UBE2V1, PELI1, PELP1, PEMT, PER1, PERM1, PES1, PET100, PEX10, PEX11B, PEX11G, PEX12, PEX26, PEX3, PEX6, PEX7, PFDN1, PFKFB3, PFKM, PFKP, PFN2, PGAM1,
PGAP4, PGBD1, PGBD2, PGCKA1, PGK1, PGLS, PGM1, PGM3, PGPEP1, PGS1, PHACTR1, PHAX, PHB1, PHC2, PHF11, PHF12, PHF14, PHF3, PHF7, PHF8, PHKB, PHKG2, PHLDB1, PHLDB2, PHLPP1,
PHOSPHO1, PHPT1, PHRF1, PHYH, PHYHD1, PHYHIP, PI4KB, PIAS1, PIAS3, PIAS4, PIBF1, PICALM, PICK1, PIDD1, PIEZO1, PIGB, PIGBOS1, PIGC, PIGG, PIGH, PIGK, PIGL, PIGN, PIGQ, PIGT,
PIGV, PIGW, PIGX, PIH1D1, PIH1D2, PIK3CD, PIK3R3, PIK3R5, PIKFYVE, PIM1, PIM3, PIMREG, PINK1, PINLYP, PIP5K1A, PIP5K1B, PIP5K1C, PIP5KL1, PIPOX, PITPNC1, PITPNM2, PITX2, PJA2, PJVK, PKD1L2,
PKDCC, PKIA, PKIB, PKIG, PKMYT1, PKN1, PKN2, PKNOX1, PKNOX2, PLA2G12A, PLA2G6, PLAAT5, PLAC8, PLAC9, PLAGL1, PLAGL2, PLBD1, PLCB1, PLCB2, PLCB4, PLCD1, PLCG1, PLCG2, PLCXD1, PLD1,
PLEKHA5, PLEKHA6, PLEKHA8, PLEKHF1, PLEKHG3, PLEKHG4, PLEKHG5, PLEKHH1, PLEKHM3, PLEKHO2, PLGRKT, PLIN5, PLK1, PLK2, PLK4, PLOD1, PLPBP, PLPP3, PLRG1, PLS1, PLS3, PLSCR1, PLSCR4, PLTP, PLXDC1,
PLXDC2, PLXNB1, PLXNB2, PLXNC1, PMEL, PMEPA1, PMF1, PMM2, PMP22, PMS1, PMS2, PNISR, PNKD, PNMA8A, PNN, PNP, PNPLA5, PNPLA6, PNPLA8, PNPO, PNPT1, PNRC1, PNRC2, POC1B, PODXL,
POFUT1, POFUT2, POFUT3, POFUT4, POGK, POGLUT2, POLA2, POLD1, POLD3, POLD4, POLE2, POLE4, POLH, POLI, POLL, POLM, POLQ, POLR1B, POLR1C, POLR1E, POLR1F, POLR1G, POLR2B, POLR2D, POLR2H,
POLR2I, POLR3A, POLR3B, POLR3C, POLR3D, POLR3E, POLR3K, POM121C, POMGNT2, POMP, POMT2, PON2, POP1, POP4, POP7, POT1, POU2F1, POU2F2, POU2F3, POU6F2, PPAN, PPARGC1A, PPAT, PPDPF, PPEF1,
PPFIA1, PPFIA2, PPFIA3, PPFIBP2, PPHLN1, PPIA, PPIB, PPIF, PPIG, PPIH, PPIL1, PPIL4, PPM1B, PPM1D, PPM1H, PPM1J, PPP1CA, PPP1CC, PPP1R11, PPP1R12C, PPP1R13L, PPP1R14A, PPP1R15B, PPP1R16B, PPP1R18,
PPP1R1B, PPP1R21, PPP1R35, PPP1R37, PPP1R3C, PPP1R3F, PPP1R8, PPP1R9A, PPP2CB, PPP2R1A, PPP2R2B, PPP2R2D, PPP2R3C, PPP2R5A, PPP2R5B, PPP2R5D, PPP4C, PPP4R2, PPP4R3B, PPP4R4, PPP6C, PPP6R1, PPP6R2, PPP6R3, PPRC1,
PPT2, PPWD1, PRAF2, PRAG1, PRC1, PRCC, PRCP, PRDM1, PRDM11, PRDM14, PRDM16, PRDM2, PRDM5, PRDM8, PRDX1, PRDX2, PRDX4, PRDX5, PRELID1, PRELID3A, PRELP, PREP, PREX1, PRICKLE1, PRICKLE2,
PRICKLE3, PRIM2, PRIMA1, PRIMPOL, PRKAB1, PRKACA, PRKAG1, PRKAR1A, PRKCB, PRKCH, PRKCI, PRKCQ, PRKD2, PRKD3, PRKG1, PRKG2, PRKN, PRKRA, PRKRIP1, PRLR, PRMT1, PRMT2IP, PRMT3, PRMT6, PRMT8,
PRMT9, PRND, PROC, PROCA1, PROCR, PROK2, PROM2, PRORP, PROSER1, PROSER3, PRPF31, PRPF38A, PRPF38B, PRPF40A, PRPF40B, PRPF8, PRR13, PRR15, PRR16, PRR5L, PRRC2A, PRRC2C, PRRG2, PRRG4, PRRT1,
PRRT2, PRSS12, PRSS16, PRSS27, PRSS48, PRSS55, PRUNE1, PSAT1, PSCA, PSD, PSD3, PSEN1, PSKH1, PSKH2, PSMA3, PSMA6, PSMA8, PSMB2, PSMB3, PSMB4, PSMB5, PSMB6, PSMB9, PSMC1, PSMC2,
PSMC3IP, PSMD11, PSMD12, PSMD13, PSMD14, PSMD2, PSMD3, PSMD6, PSMD7, PSMD9, PSME3IP1, PSMF1, PSMG1, PSORS1C1, PSORS1C2, PSPC1, PSPH, PSTK, PTBP3, PTCD1, PTCD2, PTCHD4, PTEN, PTGDS, PTGER1,
PTGES2, PTGES3, PTGES3L, PTGFRN, PTGIS, PTGS2, PTH1R, PTH2R, PTHLH, PTK2, PTK2B, PTK6, PTK7, PTMA, PTOV1, PTP4A1, PTP4A2, PTPA, PTPDC1, PTPN1, PTPN12, PTPN13, PTPN2, PTPN21, PTPN23,
PTPN6, PTPN9, PTPRD, PTPRE, PTPRG, PTPRH, PTPRJ, PTPRO, PTPRR, PTPRU, PTPRZ1, PTRH2, PTRHD1, PUDP, PUF60, PUM1, PUM2, PUM3, PUS1, PUS7, PVR, PWP1, PWWP3A, PXDN, PXN,
PXT1, PYCR1, PYCR2, PYCR3, PYM1, PYROXD1, PYURF, PZP, QPCTL, QPRT, QRFPR, QRICH1, QSER1, QSOX1, QTGAL, QTRT2, R3HCC1, R3HDM4, RAB10, RAB11A, RAB11B, RAB11FIP2, RAB11FIP4, RAB11FIP5, RAB13,
RAB19, RAB21, RAB24, RAB27A, RAB27B, RAB30, RAB31, RAB34, RAB35, RAB36, RAB37, RAB38, RAB39B, RAB3GAP1, RAB3GAP2, RAB3IL1, RAB40B, RAB40C, RAB42, RAB4A, RAB4B, RAB5A, RAB5B, RAB6A, RAB7A,
RAB8B, RABEP2, RABGAP1, RABGAP1L, RABGEF1, RABGGTB, RAC1, RACGAP1, RACK1, RAD17, RAD18, RAD23B, RAD51AP1, RAD51C, RAD51D, RAD52, RAD54B, RAD54L, RAD9A, RAD9B, RAI1, RAI14, RALA, RALB, RALGAPA1,
RALGAPB, RAMAC, RANBP1, RANBP2, RANBP3, RANBP9, RANGAP1, RAP2A, RAPGEF1, RAPGEF3, RAPGEF5, RAPGEF6, RAPGEFL1, RARA, RARB, RARRES2, RARS2, RASA3, RASAL2, RASGRF1, RASGRP1, RASIP1, RASL10A, RASSF2, RASSF5,
RASSF7, RAX, RB1, RBAK, RBAK-RBAKDN, RBBP5, RBBP6, RBBP8, RBBP9, RBCK1, RBFOX2, RBIS, RBKS, RBL1, RBL2, RBM11, RBM12, RBM14, RBM15, RBM15B, RBM17, RBM18, RBM22, RBM23, RBM24,
RBM25, RBM28, RBM34, RBM39, RBM42, RBM43, RBM47, RBM4B, RBM5, RBM6, RBM8A, RBMS3, RBMXL1, RBP1, RBPJ, RBPMS, RBPMS2, RC3H2, RCAN1, RCAN3, RCBTB1, RCBTB2, RCC1, RCC1L, RCCD1,
RCE1, RCL1, RCOR1, RCOR3, RDH10, RDM1, REC8, RECQL, REEP5, REEP6, RELA, RELCH, RELL1, RELT, REPIN1, RER1, RERE, RERG, RERGL, RESF1, REST, REV1, REV3L, REXO1, REXO2,
REXO4, RFC1, RFC3, RFC4, RFESD, RFFL, RFK, RFTN1, RFX1, RFX3, RFX4, RFX7, RFX8, RGL1, RGL2, RGMB, RGS12, RGS14, RGS16, RGS20, RGS3, RGS4, RGS5, RGS6, RGS9,
RHBDD1, RHBDD2, RHBDD3, RHBDF1, RHBG, RHCG, RHEB, RHOA, RHOBTB3, RHOC, RHOF, RHOH, RHOJ, RHPN2, RIBC2, RIC3, RIC8A, RICTOR, RIDA, RIF1, RIMKLB, RIMOC1, RIMS1, RIMS4, RIN1,
RINT1, RIOK2, RIOX1, RIPK1, RIPK2, RIPK4, RIPOR2, RITA1, RLIM, RMDN1, RMDN3, RMI1, RMND1, RMND5A, RNASE9, RNASEH1, RNASEH2A, RNASEH2B, RNASEL, RNASET2, RND1, RND2, RND3, RNF103, RNF112,
RNF113A, RNF115, RNF122, RNF123, RNF126, RNF130, RNF138, RNF144A, RNF144B, RNF145, RNF149, RNF150, RNF157, RNF168, RNF170, RNF182, RNF185, RNF187, RNF19A, RNF20, RNF207, RNF212, RNF213, RNF214, RNF215,
RNF217, RNF220, RNF227, RNF26, RNF38, RNF44, RNF6, RNF8, RNFT2, RNGTT, RNH1, RNPC3, RO60, ROBO1, ROBO2, ROBO3, ROCK2, ROGDI, ROMO1, ROPN1L, ROR1, ROR2, RORA, RPA3, RPAIN,
RPEL1, RPH3A, RPH3AL, RPIA, RPL10, RPL13, RPL13A, RPL15, RPL17, RPL17-C18orf32, RPL18, RPL18A, RPL22, RPL22L1, RPL23, RPL23A, RPL24, RPL26, RPL27, RPL27A, RPL29, RPL30, RPL31, RPL32, RPL34,
RPL35, RPL35A, RPL36, RPL37, RPL38, RPL39L, RPL4, RPL5, RPL6, RPL7, RPL7A, RPL7L1, RPL9, RPLP0, RPLP1, RPN2, RPP14, RPP30, RPP38, RPP40, RPRD1B, RPRD2, RPRM, RPS11, RPS12,
RPS13, RPS14, RPS15, RPS15A, RPS16, RPS17, RPS19, RPS19BP1, RPS20, RPS25, RPS26, RPS27, RPS29, RPS3A, RPS5, RPS6KA2, RPS6KC1, RPS7, RPS9, RPSA, RPTOR, RPUSD1, RRAGA, RRBP1, RRM2,
RRM2B, RRN3, RRP1, RRP12, RRP7A, RRP9, RSAD1, RSBN1, RSBN1L, RSF1, RSKR, RSL1D1, RSL24D1, RSPH14, RSPH4A, RSPH9, RSPO2, RSRC1, RSU1, RTBDN, RTCA, RTF2, RTKN, RTL8C, RTN3,
RTN4, RTTN, RUBCN, RUNDC1, RUNX1T1, RUNX2, RUSC1, RUVBL1, RWDD1, RWDD2B, RWDD3, RXFP2, RYR2, RYR3, S100A10, S100A14, S100A2, S100PBP, SAAL1, SACK1E, SACK1F, SACM1L, SAE1, SAFB, SAFB2,
SAMD13, SAMD3, SAMD4A, SAMHD1, SAMTOR, SAP18, SAP25, SAR1A, SAR1B, SARNP, SARS2, SART3, SASH1, SAT1, SAT2, SATB1, SATB2, SAV1, SAXO1, SAXO6, SAYSD1, SBDS, SBF2, SBK1, SBK2,
SBNO1, SBNO2, SCAF4, SCAF8, SCAMP1, SCAMP4, SCAMP5, SCAND1, SCAND3, SCAP, SCAPER, SCARF2, SCD, SCFD2, SCGB2A1, SCGB3A2, SCHIP1, SCLT1, SCLY, SCML1, SCN1B, SCN2A, SCN3A, SCN4B, SCN7A,
SCN8A, SCN9A, SCNM1, SCNN1A, SCNN1G, SCOC, SCP2, SCRIB, SCRN2, SCRN3, SCUBE1, SCYL1, SDC1, SDC4, SDCBP, SDCCAG8, SDE2, SDF2L1, SDF4, SDHA, SDHAF2, SDHAF3, SDHC, SDHD, SDK2,
SEC13, SEC14L4, SEC16A, SEC16B, SEC22A, SEC22B, SEC22C, SEC23B, SEC23IP, SEC24A, SEC24B, SEC31A, SEC31B, SEC61A1, SEC63, SECISBP2, SEH1L, SEL1L3, SELENBP1, SELENOH, SELENOI, SELENOM, SELENON, SELENOP, SELENOW,
SEMA3B, SEMA3D, SEMA4A, SEMA4B, SEMA5A, SEMA6A, SEMA7A, SENP3, SENP7, SENP8, SEPHS2, SEPTIN10, SEPTIN2, SEPTIN4, SEPTIN5, SEPTIN8, SEPTIN9, SERBP1, SERHL2, SERINC1, SERINC5, SERP1, SERPINA7, SERPINB10, SERPINB6,
SERPINE2, SERPING1, SERPINH1, SERPINI1, SERTAD3, SESN1, SESN2, SESTD1, SET, SETBP1, SETD2, SETD4, SETD5, SETD6, SETDB1, SETX, SEZ6L, SF3A3, SF3B3, SF3B6, SFI1, SFPQ, SFR1, SFRP1, SFSWAP,
SFT2D1, SFT2D3, SFTA2, SFXN2, SFXN4, SFXN5, SGF29, SGIP1, SGK1, SGK3, SGMS1, SGMS2, SGO2, SGPL1, SGTA, SGTB, SH2B1, SH2B3, SH2D3C, SH2D4A, SH2D6, SH3BGR, SH3BGRL3, SH3BP2, SH3BP4,
SH3BP5, SH3D19, SH3GL3, SH3GLB1, SH3PXD2B, SH3RF1, SH3RF2, SHANK1, SHANK2, SHARPIN, SHBG, SHC4, SHCBP1, SHFL, SHH, SHISA5, SHISAL2A, SHKBP1, SHLD3, SHOC2, SHPK, SHPRH, SHROOM1, SHROOM3, SHROOM4,
SHTN1, SIAH2, SIAH3, SIDT2, SIGLEC15, SIGMAR1, SIK3, SIN3A, SINHCAF, SIPA1L3, SIRT6, SIRT7, SIT1, SIX5, SKA1, SKA3, SKAP2, SKIC2, SKIC8, SKIDA1, SKIL, SKP1, SLA, SLAIN2, SLC10A3,
SLC12A5, SLC12A7, SLC12A8, SLC13A3, SLC14A1, SLC15A2, SLC16A1, SLC16A6, SLC16A9, SLC17A6, SLC19A2, SLC1A5, SLC1A6, SLC20A2, SLC22A11, SLC22A4, SLC22A7, SLC24A1, SLC25A1, SLC25A13, SLC25A15, SLC25A16, SLC25A17, SLC25A22, SLC25A23,
SLC25A29, SLC25A3, SLC25A35, SLC25A36, SLC25A38, SLC25A42, SLC25A48, SLC25A51, SLC25A6, SLC26A5, SLC26A6, SLC27A1, SLC27A4, SLC27A5, SLC29A1, SLC29A2, SLC29A3, SLC2A12, SLC2A3, SLC2A6, SLC2A9, SLC30A1, SLC30A3, SLC30A5, SLC30A6,
SLC30A7, SLC31A1, SLC33A1, SLC35A2, SLC35A3, SLC35A4, SLC35A5, SLC35B2, SLC35B4, SLC35E1, SLC35E2A, SLC35E4, SLC35F3, SLC36A1, SLC37A1, SLC37A2, SLC37A3, SLC38A1, SLC38A11, SLC38A2, SLC38A6, SLC39A1, SLC39A10, SLC39A11, SLC39A14,
SLC39A3, SLC39A6, SLC39A8, SLC43A1, SLC43A2, SLC44A2, SLC44A3, SLC46A1, SLC48A1, SLC49A3, SLC49A4, SLC4A11, SLC4A1AP, SLC4A3, SLC4A8, SLC51A, SLC52A2, SLC5A2, SLC5A3, SLC60A1, SLC60A2, SLC66A3, SLC6A12, SLC6A15, SLC6A2,
SLC6A6, SLC6A9, SLC75A1, SLC7A11, SLC7A7, SLC7A8, SLC8B1, SLC9A1, SLC9A5, SLC9A6, SLC9A8, SLC9B1, SLC9D1, SLCO2A1, SLCO3A1, SLCO4C1, SLCO5A1, SLF1, SLF2, SLFN12, SLFN12L, SLFNL1, SLIRP, SLIT2, SLITRK1,
SLMAP, SLX9, SMAD1, SMAD2, SMAD4, SMAD5, SMAD6, SMARCA2, SMARCA5, SMARCAL1, SMARCC2, SMARCD1, SMARCD2, SMARCD3, SMARCE1, SMC1B, SMC3, SMG1, SMG5, SMG6, SMG7, SMG8, SMIM10L1, SMIM12, SMIM14,
SMIM15, SMIM19, SMIM20, SMPD1, SMPD3, SMPDL3B, SMS, SMUG1, SMURF1, SMYD1, SMYD3, SNAI3, SNAP23, SNAP29, SNAP47, SNAPC2, SNAPC3, SNAPC4, SNAPIN, SNCA, SNCB, SNED1, SNF8, SNRNP25, SNRNP27,
SNRNP35, SNRNP48, SNRNP70, SNRPA, SNRPB, SNRPB2, SNRPD1, SNRPD2, SNRPF, SNRPG, SNRPN, SNTG1, SNTG2, SNU13, SNUPN, SNW1, SNX10, SNX11, SNX12, SNX13, SNX14, SNX15, SNX17, SNX19, SNX24,
SNX25, SNX5, SNX7, SNX8, SOAT1, SOCS2, SOCS7, SOD2, SOHLH2, SON, SORBS1, SORBS2, SORL1, SORT1, SOS1, SOWAHC, SOX10, SOX12, SOX15, SOX5, SOX6, SP1, SP140L, SP2, SP5,
SP7, SPACA5, SPAG5, SPAG6, SPAG8, SPAG9, SPART, SPATA1, SPATA13, SPATA17, SPATA20, SPATA7, SPATS2, SPATS2L, SPC24, SPCS1, SPCS2, SPECC1, SPECC1L, SPEF1, SPEN, SPG11, SPG7, SPHK1, SPHK2,
SPICE1, SPIDR, SPIN2A, SPINK2, SPINT2, SPIRE2, SPMIP5, SPMIP8, SPNS2, SPO11, SPOCD1, SPOCK2, SPON1, SPON2, SPP1, SPPL2B, SPRED1, SPRED2, SPRING, SPRY1, SPRYD7, SPSB2, SPTB, SPTBN1, SPTLC3,
SPTSSA, SPTSSB, SPTY2D1, SQLE, SQSTM1, SRARP, SRBD1, SRC, SRCAP, SREBF1, SREK1IP1, SRFBP1, SRGAP3, SRM, SRP14, SRP9, SRPK1, SRPK2, SRPRA, SRPRB, SRRD, SRRM1, SRRM4, SRRT, SRSF1,
SRSF10, SRSF11, SRSF2, SRSF3, SRSF4, SRSF5, SRSF7, SSBP1, SSBP2, SSC4D, SSH1, SSH2, SSR1, SSR3, SSX2IP, ST18, ST3GAL3, ST3GAL4, ST6GAL1, ST7, ST7L, ST8SIA1, STAG1, STAG3, STAMBP,
STAP2, STARD10, STARD13, STARD3, STARD6, STARD7, STAT1, STAT3, STAT5A, STAT5B, STAT6, STC2, STEAP1, STEAP1B, STEAP2, STIM1, STIP1, STK10, STK11IP, STK16, STK17A, STK32A, STK32B, STK33, STK35,
STKLD1, STMN1, STMN3, STMP1, STN1, STOML1, STON2, STOX2, STRA6, STRADA, STRAP, STRIP2, STT3B, STUB1, STUM, STX16, STX16-NPEPL1, STX17, STX18, STX1B, STX6, STX8, STYK1, SUB1, SUCLA2,
SUDS3, SUFU, SUGCT, SUGP1, SUGT1, SULF1, SULF2, SULT1C2, SULT2B1, SULT4A1, SULT6B1, SUMF1, SUMF2, SUN2, SUPT20H, SUPT5H, SUPT7L, SUPV3L1, SURF4, SURF6, SUSD3, SUZ12, SV2B, SVIL, SVOP,
SWAP70, SWI5, SYBU, SYCE1L, SYCE2, SYCP2L, SYK, SYMPK, SYNCRIP, SYNE1, SYNE2, SYNE4, SYNGAP1, SYNGR4, SYNJ2BP, SYNJ2BP-COX16, SYNPO2, SYNPR, SYNRG, SYPL2, SYT1, SYT12, SYT17, SYT4, SYTL1,
SYTL2, SZT2, TAB1, TAB2, TACC1, TACC2, TACO1, TADA1, TADA3, TAF1, TAF10, TAF11, TAF13, TAF1C, TAF2, TAF3, TAF4, TAF4B, TAF5L, TAF6, TAF6L, TAF9, TAFA2, TAFA4, TAGLN,
TAGLN3, TAL1, TALDO1, TAMALIN, TANGO2, TANGO6, TAP1, TAP2, TAPBP, TAPT1, TARDBP, TARS1, TARS2, TARS3, TAS1R1, TAS2R7, TASOR, TASOR2, TATDN3, TAX1BP3, TBC1D1, TBC1D10B, TBC1D12, TBC1D14, TBC1D15,
TBC1D16, TBC1D19, TBC1D23, TBC1D25, TBC1D2B, TBC1D30, TBC1D32, TBC1D4, TBC1D5, TBC1D7, TBC1D8, TBC1D9, TBCA, TBCB, TBCC, TBCCD1, TBCE, TBCEL, TBKBP1, TBL1X, TBPL1, TBX15, TBX21, TBX5, TBX6,
TCEA1, TCEA2, TCEAL9, TCEANC, TCEANC2, TCERG1, TCF12, TCF24, TCF3, TCF4, TCF7, TCF7L1, TCF7L2, TCN2, TCP1, TCP11L2, TCTA, TDG, TDP2, TDRD10, TDRD3, TEAD2, TECPR2, TECR, TEDC2,
TEFM, TEKT3, TEKTL1, TENM3, TENT2, TENT4A, TENT5A, TENT5B, TENT5D, TEPSIN, TERF1, TERF2, TERF2IP, TES, TET2, TEX14, TEX2, TEX22, TEX264, TEX30, TEX35, TEX48, TEX53, TEX9, TFAP2A,
TFAP4, TFCP2, TFDP1, TFDP2, TFE3, TFEB, TFIP11, TFPI, TFPT, TFRC, TGDS, TGFBI, TGFBR2, TGFBR3, TGIF1, TGIF2, TGM6, THADA, THAP1, THAP12, THAP2, THAP4, THAP7, THAP8, THBS1,
THBS2, THBS3, THBS4, THEM4, THOC5, THOC6, THOC7, THUMPD2, THUMPD3, THY1, TIAL1, TIAM2, TICAM1, TICAM2, TIGD5, TIGD6, TIGD7, TIGIT, TIMCC, TIMM17A, TIMM21, TIMM23, TIMM29, TIMM8B, TIMM9,
TIMP3, TIMP4, TINAGL1, TIPE2, TIRAP, TJAP1, TJP1, TJP2, TK1, TK2, TKFC, TKT, TLCD3B, TLCD4, TLCD4-RWDD3, TLCD5, TLE1, TLE2, TLE4, TLE5, TLE6, TLK1, TLL1, TLL2, TLN2,
TLR4, TM2D1, TM2D3, TM7SF2, TM9SF2, TMA16, TMBIM4, TMBIM6, TMC6, TMC7, TMCC1, TMCC2, TMCC3, TMED1, TMED10, TMED2, TMEFF2, TMEM101, TMEM106A, TMEM106C, TMEM108, TMEM11, TMEM114, TMEM115, TMEM116,
TMEM121, TMEM123, TMEM127, TMEM128, TMEM131L, TMEM132A, TMEM134, TMEM135, TMEM143, TMEM144, TMEM14B, TMEM165, TMEM167A, TMEM167B, TMEM168, TMEM169, TMEM170A, TMEM175, TMEM179B, TMEM18, TMEM184A, TMEM186, TMEM200B, TMEM203, TMEM208,
TMEM209, TMEM212, TMEM216, TMEM230, TMEM237, TMEM242, TMEM248, TMEM25, TMEM250, TMEM255B, TMEM258, TMEM26, TMEM263, TMEM266, TMEM267, TMEM268, TMEM35B, TMEM41B, TMEM43, TMEM50B, TMEM54, TMEM59, TMEM63A, TMEM63B, TMEM64,
TMEM65, TMEM69, TMEM70, TMEM79, TMEM82, TMEM91, TMEM94, TMEM97, TMEM98, TMEM9B, TMOD2, TMOD3, TMPRSS11F, TMPRSS2, TMPRSS9, TMSB10, TMT1B, TMTC2, TNFAIP2, TNFAIP8, TNFRSF10B, TNFRSF10C, TNFRSF10D, TNFRSF12A, TNFRSF1A,
TNFRSF8, TNFSF12, TNK2, TNNT1, TNNT2, TNPO1, TNPO2, TNRC18, TNRC6B, TNRC6C, TNS1, TNS2, TNS4, TOB1, TOB2, TOE1, TOGARAM1, TOM1, TOM1L1, TOMM22, TOMM34, TOMM40, TOMM40L, TOMM5, TOMM6,
TOP1, TOP2B, TOP3B, TOR1AIP1, TOR1B, TOR2A, TOR4A, TOX3, TP53, TP53BP1, TP53BP2, TP53I3, TP53INP1, TP53RK, TPBG, TPD52, TPD52L2, TPGS1, TPGS2, TPH2, TPM1, TPM2, TPM4, TPMT, TPP2,
TPRA1, TPRKB, TPRX1, TPST2, TRA2A, TRA2B, TRABD, TRAC, TRAF1, TRAF3IP2, TRAF5, TRAJ31, TRAJ43, TRAJ44, TRAJ47, TRAJ6, TRAM2, TRAP1, TRAPPC1, TRAPPC13, TRAPPC3, TRAPPC4, TRAPPC5, TRAPPC8, TRAPPC9,
TRAV5, TRBJ2-1, TRBJ2-2, TRBJ2-2P, TRBV13, TRBV30, TRBV6-1, TRDMT1, TRDN, TREX1, TREX2, TRGV1, TRGV9, TRIAP1, TRIM11, TRIM2, TRIM21, TRIM23, TRIM24, TRIM25, TRIM28, TRIM35, TRIM36, TRIM37, TRIM38,
TRIM39, TRIM45, TRIM46, TRIM52, TRIM59, TRIM67, TRIM69, TRIM7, TRIM9, TRIO, TRIOBP, TRIP11, TRIP12, TRIP4, TRIR, TRIT1, TRMT1, TRMT10C, TRMT112, TRMT2A, TRMT5, TRMT6, TRMU, TRNAU1AP, TRPA1,
TRPC4AP, TRPC7, TRPM4, TRPM7, TRPM8, TRPT1, TRPV3, TRUB2, TSACC, TSC1, TSC2, TSC22D1, TSC22D2, TSC22D4, TSEN34, TSEN54, TSG101, TSGA10, TSHZ1, TSKU, TSLIG1, TSLIG3B, TSN, TSPAN10, TSPAN12,
TSPAN13, TSPAN14, TSPAN15, TSPAN18, TSPAN2, TSPAN4, TSPOAP1, TSPYL4, TSR3, TSSC4, TSSK3, TSTD1, TTBK1, TTC1, TTC12, TTC14, TTC21B, TTC23L, TTC27, TTC28, TTC31, TTC38, TTC39A, TTC4, TTC5,
TTC6, TTC8, TTC9C, TTI1, TTI2, TTL, TTLL12, TTLL13, TTLL9, TTYH1, TTYH3, TUBA1A, TUBA1B, TUBA1C, TUBB2A, TUBB8, TUBG2, TUBGCP4, TUBGCP6, TUFM, TULP2, TUNAR, TUSC3, TUT4, TUT7,
TVP23A, TWSG1, TXN2, TXNDC12, TXNDC15, TXNDC17, TXNDC9, TXNL1, TXNL4A, TXNRD1, TXNRD2, TYMS, TYW5, TZMP1, UACA, UBA2, UBA52, UBA7, UBALD1, UBAP1, UBAP2, UBAP2L, UBASH3B, UBE2D3, UBE2D4,
UBE2E1, UBE2G1, UBE2G2, UBE2J2, UBE2L3, UBE2L5, UBE2L6, UBE2N, UBE2Q2, UBE2S, UBE2V1, UBE2W, UBE2Z, UBE3A, UBE3D, UBE4A, UBE4B, UBFD1, UBIAD1, UBL7, UBLCP1, UBN1, UBOX5, UBQLN1, UBQLN4,
UBR4, UBR7, UBTD1, UBTF, UBXN1, UBXN11, UBXN2A, UCHL1, UCHL5, UCKL1, UCP2, UFD1, UFL1, UFM1, UFSP1, UGCG, UGDH, UGGT1, UGGT2, UHRF1, UHRF2, ULBP1, ULBP2, UMAD1, UMPS,
UNC119, UNC13A, UNC13C, UNC45A, UNC79, UNC80, UNK, UNKL, UPF1, UPK1B, UPK3A, UPK3B, UPP1, UPP2, UQCC3, UQCC4, UQCR11, UQCRH, URB1, URB2, URGCP, URGCP-MRPS24, URI1, UROD, USE1,
USF1, USHBP1, USO1, USP1, USP10, USP14, USP15, USP16, USP19, USP2, USP21, USP28, USP3, USP30, USP31, USP32, USP33, USP34, USP37, USP40, USP43, USP44, USP47, USP53, USP54,
USP6NL, USP7, USP9X, USPL1, UST, UTP11, UTP14A, UTP18, UTP3, UTP4, UTRN, UVRAG, VAMP1, VAMP2, VANGL2, VAPB, VARS1, VARS2, VASH2, VCF2, VCL, VDAC1, VDAC2, VEGFA, VEPH1,
VEZF1, VEZT, VGF, VGLL3, VGLL4, VIL1, VILL, VIM, VIPR1, VIRMA, VKORC1, VLDLR, VMP1, VN1R2, VOPP1, VPS11, VPS13D, VPS25, VPS26A, VPS26C, VPS29, VPS33A, VPS33B, VPS36, VPS37A,
VPS37B, VPS37C, VPS39, VPS41, VPS4A, VPS50, VPS51, VPS8, VPS9D1, VRK1, VRK3, VRTN, VSTM2A, VTA1, VTI1A, VWA1, VWA8, VWDE, WAC, WASF2, WASHC4, WASHC5, WASL, WBP2, WDFY1,
WDFY2, WDFY3, WDPCP, WDR12, WDR17, WDR24, WDR26, WDR3, WDR33, WDR36, WDR41, WDR43, WDR45, WDR45B, WDR49, WDR5, WDR55, WDR59, WDR5B, WDR62, WDR7, WDR70, WDR73, WDR74, WDR76,
WDR82, WDR86, WDR87, WDR89, WDR90, WDSUB1, WEE1, WFDC2, WFDC3, WFIKKN1, WHR1, WHRN, WIF1, WIPF1, WIPF2, WIPF3, WIZ, WLS, WNK1, WNT1, WNT11, WNT3, WRAP53, WRNIP1, WSB2,
WSCD2, WTAP, WWC1, WWP2, WWTR1, XAB2, XBP1, XIAP, XKR9, XPC, XPNPEP1, XPO1, XPO4, XPO5, XPO7, XRCC1, XRCC2, XRCC5, XRCC6, XRRA1, XXYLT1, YAF2, YARS1, YBEY, YEATS2,
YIF1B, YIPF2, YIPF3, YJU2, YJU2B, YKT6, YPEL1, YPEL5, YTHDC1, YTHDC2, YTHDF2, YWHAG, YWHAH, YWHAZ, YY1, YY1AP1, ZACN, ZAR1, ZBBX, ZBED10P, ZBED11, ZBED5, ZBED8L, ZBTB1, ZBTB11,
ZBTB14, ZBTB20, ZBTB24, ZBTB25, ZBTB26, ZBTB35, ZBTB38, ZBTB40, ZBTB41, ZBTB42, ZBTB44, ZBTB45, ZBTB7A, ZBTB9, ZC3H10, ZC3H14, ZC3H15, ZC3H4, ZC3HAV1, ZC3HC1, ZCCHC14, ZCCHC4, ZCCHC7, ZCCHC9, ZCRB1,
ZCWPW1, ZDHHC1, ZDHHC17, ZDHHC21, ZDHHC22, ZDHHC23, ZDHHC24, ZDHHC3, ZDHHC5, ZDHHC6, ZEB2, ZER1, ZFAND1, ZFAND3, ZFAND5, ZFAND6, ZFC3H1, ZFP1, ZFP36L1, ZFP36L2, ZFP42, ZFP57, ZFP62, ZFP64, ZFP82,
ZFR, ZFYVE19, ZFYVE26, ZFYVE27, ZGPAT, ZGRF1, ZHX3, ZIC1, ZIC4, ZKSCAN2, ZKSCAN7, ZKSCAN8, ZMAT1, ZMAT2, ZMPSTE24, ZMYM1, ZMYM4, ZMYM6, ZMYND11, ZMYND8, ZNF10, ZNF101, ZNF106, ZNF107, ZNF114,
ZNF117, ZNF121, ZNF138, ZNF140, ZNF143, ZNF146, ZNF16, ZNF165, ZNF174, ZNF175, ZNF177, ZNF18, ZNF182, ZNF184, ZNF189, ZNF19, ZNF197, ZNF202, ZNF207, ZNF211, ZNF217, ZNF219, ZNF224, ZNF226, ZNF23,
ZNF232, ZNF233, ZNF234, ZNF24, ZNF248, ZNF25, ZNF254, ZNF268, ZNF276, ZNF280C, ZNF280D, ZNF281, ZNF286A, ZNF292, ZNF296, ZNF3, ZNF30, ZNF302, ZNF304, ZNF317, ZNF320, ZNF321P, ZNF329, ZNF331, ZNF333,
ZNF334, ZNF335, ZNF337, ZNF33B, ZNF343, ZNF350, ZNF354B, ZNF354C, ZNF384, ZNF385A, ZNF385C, ZNF391, ZNF407, ZNF417, ZNF418, ZNF419, ZNF425, ZNF426, ZNF43, ZNF432, ZNF433, ZNF436, ZNF438, ZNF442, ZNF443,
ZNF444, ZNF451, ZNF462, ZNF471, ZNF473, ZNF48, ZNF483, ZNF484, ZNF487, ZNF490, ZNF493, ZNF500, ZNF501, ZNF503, ZNF507, ZNF510, ZNF512, ZNF516, ZNF517, ZNF518A, ZNF519, ZNF527, ZNF529, ZNF532, ZNF540,
ZNF541, ZNF544, ZNF546, ZNF551, ZNF554, ZNF557, ZNF559, ZNF561, ZNF562, ZNF565, ZNF569, ZNF570, ZNF571, ZNF572, ZNF573, ZNF574, ZNF575, ZNF579, ZNF580, ZNF581, ZNF587B, ZNF589, ZNF593, ZNF598, ZNF599,
ZNF605, ZNF607, ZNF610, ZNF619, ZNF620, ZNF621, ZNF622, ZNF627, ZNF628, ZNF639, ZNF641, ZNF644, ZNF646, ZNF649, ZNF655, ZNF658, ZNF66, ZNF660, ZNF664, ZNF668, ZNF671, ZNF672, ZNF677, ZNF682, ZNF684,
ZNF688, ZNF70, ZNF700, ZNF701, ZNF706, ZNF707, ZNF709, ZNF714, ZNF721, ZNF724, ZNF732, ZNF738, ZNF746, ZNF747, ZNF761, ZNF764, ZNF768, ZNF770, ZNF771, ZNF775, ZNF776, ZNF780A, ZNF780B, ZNF782, ZNF783,
ZNF786, ZNF789, ZNF79, ZNF791, ZNF793, ZNF808, ZNF813, ZNF816, ZNF821, ZNF839, ZNF841, ZNF843, ZNF845, ZNF846, ZNF85, ZNF860, ZNF875, ZNF878, ZNF891, ZNF90, ZNF91, ZNF92, ZNF93, ZNFX1, ZNHIT6,
ZNRD2, ZPBP, ZRANB2, ZSCAN2, ZSCAN26, ZSCAN30, ZSCAN31, ZSCAN32, ZSCAN9, ZSWIM4, ZSWIM6, ZUP1, ZW10, ZWILCH, ZYX, ZZZ3
